GO term: podocyte foot
Species: Bos taurus
Database: Gene Ontology annotations
Description: A cell projection of a podocyte (glomerular visceral epithelial cell) forming a foot-like structure projecting from a podocyte primary projection, that wraps around capillaries of a renal glomerulus. Adjacent feet (pedicels) interdigitate, leaving thin filtration slits between them, which are covered by slit diaphragms.
Identifier: GO:0098846
Synonyms: pedicel; podocyte foot process; secondary podocyte projection
Parent terms: is a plasma membrane bounded cell projection
Aspect: cellular component
Evidence codes: IEA electronic annotation

Genes annotated directly (1):
- SLC43A1 (solute carrier family 43 member 1): located in, IEA
